Organism: Danio rerio
Source: Alliance of Genome Resources disease annotations
Evidence codes: IEA electronic annotation

Associated genes (1):
- mccc2 (methylcrotonyl-CoA carboxylase subunit 2): implicated via orthology, IEA based on MCCC2 (Hsa), Mccc2 (Dme)

Disease: 3-methylcrotonyl-CoA carboxylase 2 deficiency
A 3-Methylcrotonyl-CoA carboxylase deficiency that has material basis in homozygous or compound heterozygous mutation in the gene encoding the beta subunit of 3-methylcrotonyl-CoA carboxylase on chromosome 5q13.
Identifier: DOID:0080580
Synonyms: 3 alpha methylcrotonyl-coa carboxylase 2 deficiency; 3 alpha methylcrotonylglycinuria 2; 3-methylcrotonylglycinuria II; MCC2D; MCC2 deficiency; MCCC2-RELATED DISORDER
Parent terms: is a 3-methylcrotonyl-CoA carboxylase deficiency
